# Robinow syndrome

Organism: Homo sapiens
Source: Alliance of Genome Resources disease annotations
Evidence codes: IEA electronic annotation

A syndrome characterized by mild to moderate short stature due to growth delays after birth, distinctive craniofacial abnormalities, skeletal malformations and genital abnormalities.

Associated genes (2):
- DNAAF4 (dynein axonemal assembly factor 4): implicated via orthology, IEA based on Dnaaf4 (Mmu)
- WNT5A (Wnt family member 5A): implicated via orthology, IEA based on Wnt5a (Mmu)

Further genes annotated to more specific terms (5):
- DVL1 (dishevelled segment polarity protein 1)
- DVL3 (dishevelled segment polarity protein 3)
- NXN (nucleoredoxin)
- PRICKLE1 (prickle planar cell polarity protein 1)
- ROR2 (ROR family WNT receptor 2)

Identifier: DOID:0060254
Synonyms: acral dysostosis with facial and genital abnormalities; autosomal dominant Robinow syndrome; fetal face syndrome; mesomelic dwarfism-small genitalia syndrome; Robinow dwarfism; Robinow-Silverman-Smith syndrome
Parent terms: is a autosomal genetic disease; is a syndrome; is a Urogenital Abnormalities; is a Congenital Limb Deformities; is a Dwarfism; is a Craniofacial Abnormalities
Child terms with annotated genes: autosomal recessive Robinow syndrome (2); autosomal dominant Robinow syndrome 2 (1); autosomal dominant Robinow syndrome 1 (1); autosomal dominant Robinow syndrome 3 (1); autosomal recessive Robinow syndrome 2 (1)
